Euglena longa: curated Gene Ontology annotations
Source: UniProt-GOA
Evidence codes: IDA direct assay; ISS sequence or structural similarity

motile cilium (cellular component, GO:0031514)
- pacB (Photoactivated adenylate cyclase subunit beta): located in, IDA PMID:16121285
- pacA (Photoactivated adenylate cyclase subunit alpha): located in, IDA PMID:16121285

5'-3' RNA polymerase activity (molecular function, GO:0034062)
- rpoC2 (DNA-directed RNA polymerase subunit beta''): enables, ISS
- rpoC1 (DNA-directed RNA polymerase subunit beta'): enables, ISS

adenylate cyclase activity (molecular function, GO:0004016)
- pacB: enables, ISS; enables, IDA PMID:14630964
- pacA: enables, ISS; enables, IDA PMID:14630964

photoreceptor activity (molecular function, GO:0009881)
- pacB: enables, IDA PMID:14630964
- pacA: enables, IDA PMID:14630964
